Metabolism: glycolysis
Caenorhabditis elegans, WormCat

Genes (37):
aldo-1, aldo-2, C50D2.7, dlat-1, dlat-2, enol-1, F26D11.1, F32D8.12, F36A2.3, fbp-1, gpd-1, gpd-2, gpd-3, gpd-4, gpi-1, hxk-1, hxk-2, hxk-3, icl-1, ipgm-1, ldh-1, mdh-1, mdh-2, men-1, ogdh-2,
pck-1, pck-2, pdha-1, pdhb-1, pdhk-2, pfk-1.1, pfk-1.2, pfkb-1.1, pfkb-1.2, pyk-1, Y43F4A.4, ZK938.3
